Organism: Macaca mulatta
Source: Gene Ontology annotations
Aspect: biological process
Evidence codes: IEA electronic annotation; ISS sequence or structural similarity

Genes annotated directly (4):
- LOC696443: involved in, IEA
- RORB (RAR related orphan receptor B): involved in, IEA
- CRB2 (crumbs cell polarity complex component 2): involved in, IEA
- THY1 (Thy-1 cell surface antigen): involved in, IEA; ISS

GO term: retinal cone cell development
Development of a cone cell, one of the sensory cells in the eye that reacts to the presence of light. Cone cells contain the photopigment iodopsin or cyanopsin and are responsible for photopic (daylight) vision.
Identifier: GO:0046549
Parent terms: is a eye photoreceptor cell development; part of retinal cone cell differentiation
